Organism: Xenopus tropicalis
Source: Gene Ontology annotations
Aspect: biological process
Evidence codes: IBA biological aspect of ancestor; IEA electronic annotation; IMP mutant phenotype

Genes annotated directly (1):
- rasip1 (Ras interacting protein 1): acts upstream of or within positive effect, IMP PMID:19272373 | involved in, IBA

Genes annotated directly: acts upstream of or within, IEA (9):
ackr3 LOC100486030 c1galt1 nrp1 LOC100485879 LOC100486323 nrp2 XB5871033 LOC100486174

Genes annotated directly: involved in, IBA (31):
kdrl, plekhg5, fgfr2, sox18, kdr, tek, ramp2, tbx4, aga, amot, itgav, epas1, meis1, acvrl1, scg2, ptprb, pdcl3, angpt2, esm1, pknox1, calhm4, apold1, itga2b, angpt1, pdgfa,
itga5, pdgfrb, pdgfb, amotl1, amotl2, sox17a

Further genes annotated to more specific terms (16):
adgra2, ccbe1, e2f7, e2f8, flt4, hpse, loxl2, prcp, reck, rnf213, rnf213.2, srf, tcf21, vegfa, vegfb, vegfd

GO term: angiogenesis
Blood vessel formation when new vessels emerge from the proliferation of pre-existing blood vessels.
Identifier: GO:0001525
Synonyms: blood vessel formation from pre-existing blood vessels
Parent terms: is a anatomical structure formation involved in morphogenesis; part of blood vessel morphogenesis
Child terms with annotated genes: sprouting angiogenesis (14); angiogenesis involved in wound healing (2); glomerular capillary formation (1)
